Phenotype: Focal friction-related palmoplantar hyperkeratosis
Species: Homo sapiens
Database: Human Phenotype Ontology gene annotations
Description: Hyperkeratosis affecting the palm of the hand and the sole of the foot in areas exposed to friction.
Identifier: HP:0007497
Synonyms: Hyperkeratosis, palmoplantar, focal friction-related
Parent terms: is a Palmoplantar hyperkeratosis

Genes with this phenotype in their diseases (2):
- KRT14 (keratin 14): Localized epidermolysis bullosa simplex (ORPHA:79400, very frequent)
- KRT5 (keratin 5): Localized epidermolysis bullosa simplex (ORPHA:79400, very frequent)
